Organism: Homo sapiens
Source: Harmonizome dataset Pathway Commons Protein-Protein Interactions
Set type: interacting protein
Association: protein-protein associations from low-throughput or high-throughput protein-protein interaction data
Measurement: association by data aggregation

Genes (400):
ABCF1, ABT1, ADD3, AIMP1, AIMP2, ALDH18A1, ALYREF, ANKRD28, ANKRD52, API5, ASCC3, ASF1A, ASPH, ATIC, ATL1, BCLAF1, BICD2, BIRC3, BRCA1, BYSL, CACYBP, CAPRIN1, CASP8, CCAR1, CDC5L,
CHCHD1, CIRBP, CNP, CPSF1, CPSF6, CPSF7, CRADD, CSDE1, CTNND1, CTTNBP2, CTTNBP2NL, DARS1, DAZAP1, DBR1, DDX1, DDX17, DDX18, DDX21, DDX39B, DDX3X, DDX42, DDX47, DDX5, DDX54, DDX6,
DHX15, DHX16, DHX38, DHX9, DIS3, DNAH1, DNAJC9, DOCK6, DOCK8, DOK1, DRG1, DST, DUS3L, EEF1E1, EFNB1, EFNB2, EFNB3, EFTUD2, EHHADH, EIF2S1, EIF2S2, EIF2S3, EIF3A, EIF3B, EIF3C,
EIF3D, EIF3E, EIF3F, EIF3L, EIF4B, EIF4H, ELAVL1, EMG1, EML4, EPHB1, EPHB2, EPRS1, ESF1, EWSR1, EXOSC6, FASTKD2, FBL, FGFR1OP2, FHOD1, FN1, FUBP1, FUS, FXR1, G3BP1, G3BP2,
GBP3, GCC2, GEMIN5, GPKOW, GRB7, GRK5, GRWD1, GTF2B, GTF2E1, GTF2I, GTPBP1, GUF1, H1-10, H1-5, H2BC21, H4C6, HADHB, HARS1, HARS2, HDLBP, HECTD1, HERC2, HEXIM1, HKDC1, HMGB2,
HNF4A, HNRNPA0, HNRNPA1, HNRNPA2B1, HNRNPA3, HNRNPAB, HNRNPD, HNRNPDL, HNRNPK, HNRNPL, HNRNPLL, HNRNPM, HNRNPR, HNRNPU, HSP90AA1, HSP90AB1, HSPA8, HSPA9, IARS1, IGF2BP1, IGF2BP2, IGF2BP3, IK, ILF2, ILF3,
IMP3, IPO11, ITGB1, KARS1, KEAP1, KHSRP, KIF26B, KIF5A, KPNA2, LARS1, LATS1, LATS2, LONP1, LRCH1, LRCH2, LRCH3, LRPPRC, LRRC47, LRRC59, LSM1, LSM14A, LSM2, LSM3, LSM6, LSM7,
LUC7L, LUC7L2, LUC7L3, MADD, MAP3K1, MAP3K5, MAP3K7, MAP4, MARCKS, MARS1, MATR3, MCM3, MCM5, MDM2, METTL1, MOB1B, MOB2, MOB4, MOGS, MRM1, MRPS12, MTDH, MVB12A, MVB12B, MYBBP1A,
NAA38, NARS1, NARS2, NCK1, NCK2, NELFB, NME2, NME7, NMT1, NOC4L, NONO, NOP56, NOP9, NSUN2, NUCLEOLIN, NUDT21, NXF1, PABPN1, PAXIP1, PBXIP1, PCBP1, PCBP2, PECR, PEG10, PEG3,
PES1, PGAM5, PGD, PIP4K2A, PLK1, POLR1C, POLR2C, POLR2E, POLR3A, POLR3C, POLRMT, POP4, PPARG, PPP1CA, PPP1CC, PPP2R1B, PPP6C, PPP6R1, PPP6R2, PRKCE, PRKCI, PRKDC, PRMT1, PRP4K, PRPF19,
PRPF31, PRPF8, PSPC1, PTBP1, PTPN14, PUF60, PUS1, PUS7, QARS, RAP2A, RARS1, RASA1, RASSF5, RBM12, RBM14, RBM39, RBM42, RBMX, RFC1, RIPK1, RNMT, RPL22, RPL23, RPL23A, RPL26,
RPL3, RPL31, RPL35, RPL38, RPL8, RPN1, RPP30, RPP38, RPS10, RPS11, RPS12, RPS13, RPS14, RPS15A, RPS18, RPS2, RPS23, RPS24, RPS25, RPS26, RPS28, RPS3, RPS3A, RPS4X, RPS6,
RPS7, RPS8, RPS9, RTCA, RTCB, RTRAF, RUVBL1, RXRB, SART1, SERBP1, SF3B1, SF3B2, SF3B3, SF3B5, SFPQ, SLC9A1, SLIRP, SLMAP, SMU1, SMURF2, SND1, SNRNP200, SNRNP70, SNRPA1, SNRPC,
SNRPD1, SNRPD2, SNRPD3, SPATS2L, SREK1, SRP14, SRP9, SRRT, SRSF1, SRSF11, SRSF2, SRSF3, SRSF4, SRSF5, SRSF6, SRSF7, SRSF9, SSBP1, STK3, STK38L, STK4, STRAP, STRIP1, STRIP2, STRN,
STRN3, STRN4, SUB1, SYNCRIP, TAF15, TARDBP, TARS2, TFB2M, TFPI, THRAP3, THUMPD1, TIA1, TIAL1, TJP1, TJP2, TMEM214, TNF, TNFRSF1A, TOP1, TOX4, TRADD, TRAF2, TRAPPC9, TRIM25, TRIM28,
TRMT112, TRMT6, TRMT61A, TSG101, TSLIG3A, TSN, TUBA1A, TUBA1C, TUBB, TXN, U2AF1, U2AF2, UBAP2L, UBC, UHRF1, USP10, USP39, VPS28, VPS37B, XRCC5, XRCC6, XRN2, ZC3H15, ZC3H4, ZRANB1

Gene list: MAP4K4
mitogen-activated protein kinase kinase kinase kinase 4. The protein encoded by this gene is a member of the serine/threonine protein kinase family. This kinase has been shown to specifically activate MAPK8/JNK. The activation of MAPK8 by this kinase is found to be inhibited by the dominant-negative mutants of MAP3K7/TAK1, MAP2K4/MKK4, and MAP2K7/MKK7, which suggests that this kinase may function through the MAP3K7-MAP2K4-MAP2K7 kinase cascade, and mediate the TNF-alpha signaling pathway. Alternatively spliced transcript variants encoding different isoforms have been identified. [provided by RefSeq, Jul 2008] (NCBI Entrez Gene Database, 9448)
Link: http://www.ncbi.nlm.nih.gov/gene/9448
